Organism: Pseudomonas aeruginosa PAO1
Source: Gene Ontology annotations
Aspect: biological process
Evidence codes: IBA biological aspect of ancestor

Genes annotated directly (1):
- mobA (molybdenum cofactor guanylyltransferase): involved in, IBA

GO term: bis(molybdopterin guanine dinucleotide)molybdenum biosynthetic process
The chemical reactions and pathways resulting in the formation of bis(molybdopterin guanine dinucleotide)molybdenum.
Identifier: GO:1902758
Synonyms: bis(molybdopterin guanine dinucleotide)molybdenum anabolism; bis(molybdopterin guanine dinucleotide)molybdenum biosynthesis; bis(molybdopterin guanine dinucleotide)molybdenum formation; bis(molybdopterin guanine dinucleotide)molybdenum synthesis; bis-Mo-molybdopterin-guanine dinucleotide cofactor biosynthetic process
Parent terms: is a Mo-molybdopterin cofactor biosynthetic process; is a nucleotide biosynthetic process
